Organism: Homo sapiens
Source: Harmonizome dataset CTD Gene-Chemical Interactions
Set type: chemical
Association: gene-chemical associations by manual literature curation
Measurement: association by literature curation

Genes (7):
IL1B, IL6, NFKBIA, NOS2, PTGS2, RELA, TNF

Gene set: bis(3-hydroxyphenyl) diselenide
Link: http://ctdbase.org/detail.go?type=chem&acc=C541028
